Organism: Sus scrofa
Source: Gene Ontology annotations
Aspect: molecular function
Evidence codes: IBA biological aspect of ancestor; IEA electronic annotation

Genes annotated directly (2):
- BCCIP (BRCA2 and CDKN1A interacting protein): enables, IEA
- GSKIP (GSK3B interacting protein): enables, IBA

Further genes annotated to more specific terms (218):
LOC110259300, AGRN, PJA2, CKS1B, ITPRIP, PRKAG1, HYAL2, EREG, ABL1, CCNA2, PIK3R5, CCNH, CCND1, STAP1, HEXIM1, DGKQ, CD24, ATG14, ANKRD42, SPRY3, CKS2, SPRY2, MOB3B, LAMTOR3, TCL1B,
GREM1, DELE1, CCNC, MAP2K1, SPRED1, CCNE1, TRIB1, CAMK2N1, NPM1, CCNB1, PTPRB, GPRC5D, PAK1IP1, TGFB1, MOB3A, IRS2, PRR5, HSPA5, RPTOR, EGF, GCN1, PRKAR2B, LOC100523736, CDK5R2, ERBB3,
CDKN2D, CCDC88A, RAB13, PRKAR1B, A0A287A0E5, NCK1, MAP3K13, A0A8W4FLJ0, DAB2IP, MAP3K20, CCNO, MBIP, GPRC5B, WNT11, INCA1, WNK1, IBTK, A0A8W4FNH2, FAM20A, GCKR, SPDYA, CCNJL, STRADA, CEP43, CCNQ,
AKT1S1, ANKLE2, CIMAP3, PARP8, CAB39, HEXIM2, ANKRD54, DAXX, KAT2B, DBF4, PIK3R6, SLC27A1, SPRY1, CCNP, CAB39L, CDKN1B, TCL1A, LRP6, NGF, MLST8, ANGPT4, RPLP1, CCNB2, A0A5G2QST0, SAV1,
CCNL1, F1RJV0, MAPRE3, CD40LG, PRKRIP1, DEPTOR, STRADB, MOB1A, IGF2, NEK9, NOLC1, PIK3R1, ITSN1, PRKAR2A, RGPD4, PKIG, CDKN1C, TPX2, RHEB, CDC37, HTRA2, DUS2, CDKN2C, ALKAL2, MT3,
TAB1, A0A287BHR5, SAMD15, CCNYL1, ATAD3A, DUSP22, TOM1L1, RHOH, A0A8W4F8X4, TREM2, TOPBP1, PREX2, GHRL, RAD50, MTCP1, IQGAP1, PPP2R5A, PIK3R2, CCNA1, GRM5, DNAJC3, CIB1, DDX3X, PKIA, CCNI,
VEGFA, PRKAR1A, A0A8W4FCJ8, RGCC, PTPRC, INKA2, DBF4B, STK11, MOB3C, HTR2A, CCND2, CNPPD1, MAP3K12, LY6G5B, F1SBK3, CCNL2, FERMT2, RASIP1, CASP3, AXIN1, A0A8W4FH30, RACK1, WDR91, SH3GLB1, ABI1,
ETAA1, GPRC5A, CCNK, TRIM27, CCNG2, MAP2K2, SMCR8, EEF1A1, A0A286ZHX0, CDKN1A, PIK3IP1, PPEF2, INKA1, CCNF, PRKAG3, SPRED2, CCNT1, APC, CCND3, HBEGF, MNAT1, MOB2, CCNT2, A0A287AEC1, MALT1,
CCNE2, A0A287B846, EPO, PREX1, PAK2, AFAP1L2, CCNB3, RHEBL1, CDKN2A, PARP16, PIK3R3, SH3BP5, CAMK2N2, PKIB, CDK5R1, CIT, ALKAL1, HSPB1

GO term: kinase regulator activity
Modulates the activity of a kinase, an enzyme which catalyzes of the transfer of a phosphate group, usually from ATP, to a substrate molecule.
Identifier: GO:0019207
Parent terms: is a enzyme regulator activity
Child terms with annotated genes: kinase activator activity (115); kinase inhibitor activity (69); protein kinase regulator activity (198); phosphatidylinositol 3-kinase regulator activity (7); 1-phosphatidylinositol-3-kinase regulator activity (5)
